exopolyphosphatase activity
Saccharomyces cerevisiae S288C, Gene Ontology annotations

Catalysis of the reaction: polyphosphate(n) + H2O = polyphosphate(n-1) + phosphate.

Identifier: GO:0004309
Parent terms: is a pyrophosphatase activity
Aspect: molecular function
Evidence codes: EXP inferred from experiment; IBA biological aspect of ancestor; IDA direct assay; IEA electronic annotation; IMP mutant phenotype

Genes annotated directly (2):
- PPN1 (endopolyphosphatase): enables, EXP PMID:15170373; IMP PMID:16862600; IDA PMID:17009950; EXP PMID:31175919; 2 more
- PPX1 (exopolyphosphatase): enables, IDA PMID:17215253; IDA PMID:31175919; IDA PMID:7860598; IMP PMID:7860598; 2 more
